Set: rheumatoid arthritis
Species: Homo sapiens
Database: Harmonizome dataset DISEASES Curated Gene-Disease Association Evidence Scores
Description: An arthritis that is an autoimmune disease which attacks healthy cells and tissue located_in joint. (Human Disease Ontology, DOID_7148)
Set type: disease
Association: gene-disease associations by integrating evidence from manual literature curation
Measurement: association by literature curation

Genes (58):
AFF3 ARID5B BLK C5 CCL21 CCN6 CCR6 CD2 CD28 CD40 CD5 CD58 CTLA4 FCGR2A FCGR2B GATA3 HLA-A HLA-B HLA-DPB1 HLA-DQA1 HLA-DQB1 HLA-DRB1 IKZF3 IL2 IL21
IL2RA IL2RB IL6R IL6ST IRAK1 IRF5 IRF8 KIF5A MIF PADI4 PIP4K2C POU3F1 PRDM1 PRKCQ PTPN22 PTPRC PXK RASGRP1 RBPJ RCAN1 REL RUNX1 SLC11A1 SPRED2 STAT4
TAGAP TLE3 TNF TNFAIP3 TNFRSF14 TRAF1 TRAF6 TYK2
